Gene list: puberty
Species: Homo sapiens
Database: Harmonizome dataset GeneRIF Biological Term Annotations
Description: The process of sexual maturation mediated by the neuroendocrine system in mammals. (Experimental Factor Ontology, EFO_0001382)
Set type: biological term
Association: gene-biological term associations from literature-supported statements describing functions of genes
Measurement: association by literature curation

Genes (46):
COL1A1, SEMA3A, PTTG1, GHRH, IGF1, INS, TMEM18, KISS1, AMH, LIN28B, NUCB2, TTF1, CYP3A4, PTH, LEPR, MKRN3, FGFR1, LEPQTL1, INHBB, CHD7, TAC3, TERT, GRM1, ADIPOQ, IGSF1,
NPY, GHSR, AR, GHRL, COL2A1, NKX2-1, FTO, IGFALS, SHBG, FSHB, SERPINE1, RBP4, LEP, APOA1, FSHR, GH1, KISS1R, CYP3A5, GNAS, ESR1, GNRHR
